Organism: Pseudomonas aeruginosa PAO1
Source: Gene Ontology annotations
Aspect: biological process
Evidence codes: IEA electronic annotation

Genes annotated directly (1):
- mtlY: involved in, IEA

GO term: xylulose catabolic process
The chemical reactions and pathways resulting in the breakdown of xylulose, the ketopentose threo-2-pentulose.
Identifier: GO:0005998
Synonyms: xylulose breakdown; xylulose catabolism; xylulose degradation
Parent terms: is a xylulose metabolic process; is a pentose catabolic process
